# ZNF41 (zinc finger protein 41)

Organism: Homo sapiens
Source: ChEA3 tissue library, hematopoietic
Content: genes co-expressed with the factor in samples of this tissue

Co-expressed genes (300):
RP11-458I4.2, RP1-59B16.1, RP11-576N17.3, RP3-431P23.2, TCP11X3P, RP11-212J19.1, ZFP41, FGFR1OP2P1, MAGEE2, RP11-313C15.2, RP3-481F12.1, FAM166AP1, RP6-43L17.1, ABTB2, OSBPL7, RP11-467J12.3, RP1-263J7.2, RP11-49E18.1, CTD-3187F8.15, OOSP1P2, UCMA, GGT8P, UCP3, SBF1P1, CTD-2028E8.1,
RP11-696F10.1, PTP4A1P3, KRT18P4, GPR153, SAMM50P1, RP11-508N12.3, MSANTD3-TMEFF1, RP11-440L16.1, IPO7P2, RPL17P35, KCNK9, UPK3BP1, TUBB8P6, RP11-497H16.7, OR9K1P, SPSB3, RP11-46H11.2, AC009950.1, STX1B, MTND4P19, RP11-3J11.1, KCNJ12, OR10J8P, TMPRSS11GP, CNMD,
MRPS16P2, LUC7L2, JARID2, NDUFA5P10, MNMIP1, RPS3AP3, RP11-216F5.1, OR2T34, AC106901.1, IL9RP3, NLRP13, BYSL, DND1, IMMP1LP1, ACTL7B, RP11-496B10.1, FAM177A1P1, GCSHP1, THAP8, GABRR1, LL0XNC01-220B11.1, MSMO1, TIAM1, FRMD6, ANO7L1,
OR9A3P, RP11-457D20.2, MPP3, CTD-2313N18.7, ZC3H12B, CXCL17, SPO11, OR7A5, TDRD9, LAX1, RP11-346M5.1, RP11-181C21.4, FRG2HP, ITIH2, CHFR, SGO2, IGFL4, RP11-318K12.3, RAC1P9, SLC2A7, RP11-421K23.1, RAB23, RPL3P6, SCAF8, JAKMIP3,
EIF3EP1, ZNF79, NIP7P2, RAB11AP1, A2ML1, RP11-348H3.4, ZAR1, TYW1, DMBX1, SUZ12P1, RP11-184J23.2, FBP2, THAP5P1, PPARGC1B, WDR41, BRCA1, SNRPGP14, HSPA12A, RBP2, CFL1P3, PGM5P2, EXPH5, NDUFA5P1, MDGA1, NACA,
RARRES2P1, TMEM74, TRIM60P14, PARP3, SNRPD2P2, ARHGAP31, FAM133A, CNOT1, SH3BP1, RPL6P21, CTNNA2, GCLM, CBFB, RP11-231C14.6, RP4-612C19.1, ECEL1P2, CTD-2022H16.1, SPPL2A, GEMIN7, OR52Y1P, ROR2, TTBK1, LDHC, RP11-366M4.11, SPEN,
CACFD1, RP11-332O19.2, CR848007.2, SLC26A6, PABPC1P6, RPL5P27, PKNOX1, SPATA31G1, STOML2, RP11-344N10.4, KIF15, PDX1, POT1, SWI5, SIPA1L3, ALLC, AFF1, BTBD10, TRMT11, TRAV8-3, IL20, ADGRF5P2, NPB, EEF1A1P39, FAM169A,
RP11-681L4.2, CTB-54O9.9, IMPG1, SACS, CHGB, POLD3, SLN, ZP1, GABPB2, DNAJC19P6, KNOP1P5, SMARCE1P3, RP11-438P9.2, ACAD9, SEMA4D, PSAPL1, MESP1, NRDC, ZNF816-ZNF321P, RP11-831F12.3, CDK7P1, C16orf86, CYP2G1P, RP11-478C6.2, RP11-301M17.2,
LINC00680, SPATA31D1, SNRNP200, MTND6P32, RP11-740N7.4, RRBP1, EIF4G3, POLRMT, RFWD3, CTNNA3, DNAJC22, RBBP4P4, NIPA2, ALKBH8, MRPS9, TPST1, HNRNPA2B1, THOC3, IQCJ, CIDEB, XKR6, RP11-219I21.1, NSUN4, TRIM48, HID1,
RP11-678D18.1, AC006461.2, HMGCLL1, ANKHD1-EIF4EBP3, PKN2, ZNF425, ZNF177, UMAD1, RP11-274B21.1, SMIM45, OXNAD1, CTD-3074O7.11, ATL3, TCAF2P1, SMARCE1, USP40, ZGRF1, ADGRL3, ADAM12, AC171558.3, PPME1, EIF3C, OPN4, PPIAP16, NSDHL,
KRTAP26-1, ANKRD20A1, DDX60L, SOCS5, RP11-64C12.9, RP11-895M11.2, DOLPP1, LL0XNC01-221F2.2, TSSK2, RP11-137P24.5, VTCN1, SETP2, OAS2, HAUS7, XKR9, CH17-39B16.2, SCOCP1, ATXN3, EME1, RPUSD4, RP11-18O11.2, GAPDHP20, RPS15P9, TOR1AIP1, VSIG2,
RP11-144C15.2, CLEC14A, PRRG4, EXO5, MAOB, FAM89A, RPL12P26, RP11-302K17.3, RP11-244H3.4, FAM81B, ZNF625, KHDRBS3, CTD-2331H12.8, PRKCB, RASSF7, DASS-161H22.6, WDHD1, CCDC170, RRP8, ZNF540, CTC-479C5.11, SUGT1P1, THUMPD1, BEND3P1, CXorf65
